# Medullary Cystic Disease

Organism: Homo sapiens
Source: Harmonizome dataset DisGeNET Gene-Disease Associations
Set type: disease
Association: gene-disease associations curated from genetic association studies
Measurement: genetic association by data aggregation from genome-wide association and other genetic association studies

Genes (9):
- INVS (inversin)
- MUC1 (mucin 1, cell surface associated)
- SLC22A12 (solute carrier family 22 member 12)
- HNF1B (HNF1 homeobox B)
- NPHP1 (nephrocystin 1)
- UMOD (uromodulin)
- NPHP3 (nephrocystin 3)
- NXPH1 (neurexophilin 1)
- TMEM218 (transmembrane protein 218)

Link: https://www.disgenet.org/browser/0/1/0/C1868139
